OR13C3 (Homo sapiens): relations recorded in curated interaction databases

OR13C3 interacts with ALDH1A1 (BioGRID) [PMID 33961781]; ALDH3A1 (BioGRID) [PMID 33961781]; APOA1 (BioGRID) [PMID 33961781]; BPIFA1 (BioGRID) [PMID 33961781]; BPIFB1 (BioGRID) [PMID 33961781]; CALML5 (BioGRID) [PMID 33961781]; CRNN (BioGRID) [PMID 33961781]; EPX (BioGRID) [PMID 33961781]; FLG (BioGRID) [PMID 33961781]; GDA (BioGRID) [PMID 33961781]; HAL (BioGRID) [PMID 33961781]; IVL (BioGRID) [PMID 33961781]; JCHAIN (BioGRID) [PMID 33961781]; KLK10 (BioGRID) [PMID 33961781]; KLK14 (BioGRID) [PMID 33961781]; LACRT (BioGRID) [PMID 33961781]; LTF (BioGRID) [PMID 33961781]; LYZ (BioGRID) [PMID 33961781]; MAP1A (BioGRID) [PMID 33961781]; MUC5B (BioGRID) [PMID 33961781]; POF1B (BioGRID) [PMID 33961781]; POTEF (BioGRID) [PMID 33961781]; PPIB (BioGRID) [PMID 33961781]; PRR4 (BioGRID) [PMID 33961781]; PUM2 (BioGRID) [PMID 33961781].
OR13C3 interacts with SCGB1D1 (BioGRID) [PMID 33961781]; SCGB2A1 (BioGRID) [PMID 33961781]; SDR9C7 (BioGRID) [PMID 33961781]; SERPINB3 (BioGRID) [PMID 33961781]; SERPINB4 (BioGRID) [PMID 33961781]; SERPINB5 (BioGRID) [PMID 33961781]; SERPINB8 (BioGRID) [PMID 33961781]; UTP11 (BioGRID) [PMID 33961781]; ZG16B (BioGRID) [PMID 33961781].